Gene set: PMC5522241-oncotarget-08-41265-s002.xls-Up-regulated-Symbol
Species: Homo sapiens
Database: Enrichr library Rummagene signatures
Study: PMC5522241
Set type: gene sets mined from supplementary tables of open-access papers
Resource: https://rummagene.com/

Labelled up (1174):
A4GALT, AASS, ABCA1, ABCA3, ABCA9, ABCC3, ABI3BP, ABRAXAS1, ACAA2, ACO1, ACSL1, ACTR10, ACVR1, ADA, ADAMTS9, ADAP2, ADARB1, ADGRL2, ADH1A, ADH1B, ADH1C, ADHFE1, ADI1, ADK, ADM,
ADPRS, ADRA1B, AFAP1L1, AGA, AGFG1, AGK, AGR2, AGRN, AGTRAP, AHCYL1, AHCYL2, AHNAK2, AIDA, AKR1A1, AKR1B1, AKR1B10, AKR1B15, AKR1C1, AKR1C2, AKR1C3, AKR1C4, AKTIP, ALDH1A1, ALDH2, ALDH7A1,
ALKBH3, ALS2, AMOT, AMT, AMZ2, ANKRA2, ANKRD1, ANKRD50, ANO10, ANTXR1, ANTXR2, ANXA10, ANXA2, ANXA2P2, ANXA4, ANXA5, AP1M1, AP1S2, AP2B1, AP4B1, APMAP, APPBP2, APPL2, AQP11, ARFGAP3,
ARG2, ARHGAP12, ARHGAP22, ARHGEF19, ARID5B, ARL16, ARL3, ARL4C, ARL6IP5, ARMC10, ARMCX1, ARMCX6, ARSJ, ASAP3, ASB9, ASPH, ATP1B1, ATP5F1C, ATP6AP2, ATP6V0A1, ATP6V0B, ATP6V0E2, ATPAF1, ATRAID, AXIN2,
AXL, B2M, B4GALNT1, B4GALT4, B4GALT6, B4GAT1, BABAM2, BAIAP2L2, BAMBI, BASP1, BBS2, BCAT1, BCAT2, BCL6, BCO1, BEX1, BEX2, BEX3, BEX4, BIN1, BLMH, BLVRA, BMERB1, BNIP3, BRSK1,
BST2, BTG1, C1R, C1S, CA12, CACNA1H, CADM1, CALCOCO2, CALD1, CALU, CAMK1, CAMLG, CAMTA1, CAP2, CAPG, CAPN5, CASK, CAVIN1, CBR1, CBR3, CCBE1, CCDC106, CCDC136, CCN1, CCN2,
CCNH, CCPG1, CCSER2, CD109, CD14, CD151, CD24, CD276, CD302, CD40, CD44, CD47, CD68, CD74, CD81, CD99, CD99L2, CDH17, CDH2, CDH6, CDK2AP2, CDKN1A, CDR2, CDRT4, CEBPD,
CELSR3, CEMIP2, CFAP418, CFB, CFDP1, CFI, CFLAR, CHPF, CHST15, CHST3, CHST4, CHST7, CHSY1, CIB1, CIB2, CIBAR1, CITED2, CITED4, CKAP4, CLDN11, CLDN12, CLDN2, CLDND1, CLIC1, CLIC4,
CLIP2, CLMP, CLSTN1, CMPK1, CMTM3, CNEP1R1, CNKSR3, CNN3, CNTNAP1, COCH, COIL, COL13A1, COL4A1, COL4A2, COL4A5, COL5A1, COL6A2, COL7A1, COL8A1, COMMD7, COPZ2, COQ2, CORO2A, CPA4, CPD,
CPE, CPVL, CREB1, CREB3L2, CRELD1, CRISPLD2, CRYZ, CSF2RA, CSGALNACT1, CST3, CTBS, CTHRC1, CTSA, CTSC, CTSF, CTSH, CTSL, CTSV, CUEDC1, CUTC, CX3CL1, CXCL1, CXCL2, CXCL3, CXCL5,
CXCL6, CXXC5, CYB561D2, CYB5R1, CYBRD1, CYFIP2, CYP1B1, CYP24A1, CYP27A1, CYP2C18, CYP2E1, CYP2J2, CYP2S1, CYP3A5, CYTH4, DAB2, DAPK1, DBNDD1, DCAF7, DCBLD2, DDAH2, DDX43, DDX52, DEFB1, DEGS1,
DENND10, DENND10P1, DENND3, DENND5A, DENND6A, DHDH, DHRS7, DHRS9, DIO3, DKK3, DLL1, DMC1, DMKN, DNAJC12, DNAJC15, DNAJC4, DNER, DNM1, DNMT3B, DOCK1, DOCK10, DOP1B, DPY19L1, DPYD, DPYSL2,
DPYSL3, DRAM1, DUOX2, DUOXA2, DUSP1, DUSP19, DUSP22, DUSP3, DUSP6, DYNC1H1, DYNC1LI2, EBI3, ECHDC2, ECI2, ECM1, EDEM2, EDN1, EEF1A2, EEIG2, EFEMP1, EFHD1, EFNB3, EGFLAM, EHD2, EIF1,
EIF5A2, ELL2, ELOVL1, ELOVL5, EMC7, EMILIN2, EML1, EML4, EMP3, ENDOD1, ENO2, ENTPD6, EPB41L2, EPDR1, EPHB2, EPHX1, EREG, ERGIC3, ESYT2, EVA1A, EVA1C, EVL, EXT1, FAAP20, FADS1,
FAH, FAHD2A, FAHD2B, FAM107B, FAM114A1, FAM117B, FAM149A, FAM234A, FAM241B, FAM3A, FAM50A, FAM50B, FAM89B, FAT1, FBXO8, FCGRT, FERMT2, FEZ1, FGF2, FGGY, FHIP2A, FHL1, FHOD3, FJX1, FKBP10,
FKBP14, FLNA, FLNC, FLOT1, FNBP1, FNDC3B, FNDC4, FOXA3, FOXC1, FOXC2, FRMD6, FSTL1, FTL, FUT4, FXYD6, FXYD6P3, FZD2, G6PC3, G6PD, GABARAPL1, GABARAPL3, GALK1, GALNT14, GALNT18, GALNT4,
GALNT5, GALNT9, GAMT, GBP1, GBP2, GBP3, GCNT3, GDI1, GDPGP1, GEM, GFPT1, GFPT2, GHDC, GJA1, GJC1, GLA, GLCE, GLIPR1, GLIPR2, GLMP, GLRB, GLRX, GLS, GLT8D1, GMFB,
GNA13, GNAI1, GNAI2, GNG2, GPAT3, GPC1, GPC6, GPR137, GPR137B, GPR162, GPR37, GPR68, GPRC5C, GPSM3, GPX1, GPX2, GPX3, GPX8, GRAMD2B, GRB14, GRK5, GSDME, GSPT2, GSS, GSTM3,
GTPBP6, GUK1, GUSB, H1-2, H2AC4, H2AC8, HACD1, HBEGF, HCFC1R1, HDGFL3, HEATR6, HEG1, HERC4, HES6, HFE, HHEX, HIBADH, HIF1A, HKDC1, HLA-DMA, HLA-DMB, HLA-DOA, HLA-DQB1, HLA-DQB2, HLA-DRA,
HLA-DRB1, HLA-DRB3, HLA-DRB4, HLA-DRB5, HNF1B, HOGA1, HOMER2, HOMER3, HPCAL1, HS2ST1, HS6ST2, HSBP1, HSD17B4, HSPB8, HTRA1, HYI, ICAM2, IER3IP1, IFI44L, IGDCC4, IGF1R, IGFBP1, IGFBP2, IGFBP3, IGFBP4,
IGFBP5, IGFBP7, IGSF5, IKBIP, IL18, IL20RB, ILK, IMPDH1, ING2, IQGAP1, IRAK3, IRS1, IRX3, ISL1, ISYNA1, ITGA3, ITGA5, ITGAV, ITGB1, ITGB3, ITM2B, ITM2C, ITPRID2, ITPRIP, JAG1,
JAM3, JKAMP, JUN, JUND, KCNN4, KCTD14, KDELR1, KDM5B, KDSR, KHDRBS3, KIAA0513, KIAA1191, KIAA1217, KIF18B, KIF1B, KIF3C, KIFAP3, KLF6, KLHDC2, KLHDC8B, KLHL29, KLHL3, KLHL35, KRABD3, KRABD5,
KRT15, KRT20, KYNU, L3HYPDH, LACTB, LAMA4, LAMB1, LAMC1, LAMC3, LANCL1, LAPTM4A, LARP6, LCN2, LDHA, LDHB, LEPROT, LGALS3, LGR4, LHFPL2, LHFPL6, LIMCH1, LIN7B, LITAF, LIX1L, LMAN2,
LMCD1, LOX, LPAR5, LPP, LRCH2, LRFN3, LRIG1, LRRC20, LRRC28, LRRFIP1, LTBP4, LY6K, LYPD1, MACROH2A2, MAD2L2, MAGED1, MAGEH1, MAMLD1, MANBA, MAP1B, MAP1LC3B, MAP1LC3B2, MAP3K1, MAP3K7CL, MAP7D3,
MAPRE2, MAPRE3, MARCKSL1, MATN2, MBOAT7, MC1R, MCFD2, MCMDC2, MCOLN2, MCUB, MEIS1, MFGE8, MGLL, MICA, MICB, MICU1, MIMS2, MINDY3, MINPP1, MKLN1, MLEC, MLLT11, MLPH, MMD, MMP24,
MMP7, MN1, MNDA, MOK, MOXD1, MPDZ, MPP1, MR1, MRAP2, MRI1, MRPL45, MRPS21, MRPS6, MSANTD4, MSN, MT1X, MT2A, MTAP, MTMR4, MTSS1, MVB12A, MXD3, MXRA7, MYBL1, MYH10,
MYL6, MYLK, MYO1B, MYO9A, NABP1, NALF1, NAMPT, NAT14, NAV1, NDRG1, NDRG3, NDRG4, NECTIN3, NEDD4, NEU1, NEXN, NFE2L2, NFKBIZ, NGEF, NHS, NIBAN1, NIPAL3, NLGN2, NLRP1, NME3,
NME7, NMT2, NMUR2, NNMT, NONO, NOSTRIN, NOTCH3, NOVA1, NPAS1, NPAS2, NPC1, NPW, NR1H4, NR2F2, NREP, NRGN, NRIP3, NRP1, NRSN2, NT5C3B, NT5DC3, NUCB2, NUDT10, NUDT11, NUDT7,
NYNRIN, OAZ2, OCEL1, OLFML2A, OPN3, OPTN, ORMDL1, OSGIN1, OSGIN2, OSTC, OTUD1, OXTR, P2RX4, P3H1, P3H3, P3H4, P4HA2, PALLD, PALMD, PAM, PANX2, PAPLN, PAPSS2, PAQR3, PBX3,
PCED1B, PCGF2, PCMT1, PCNX4, PCOLCE2, PCSK1N, PCYOX1, PCYOX1L, PDGFC, PDIA4, PDIA6, PDLIM1, PDLIM3, PDZD8, PDZK1IP1, PECR, PELI1, PERP, PFDN1, PFKFB3, PFKFB4, PGD, PGK1, PGRMC2, PHF10,
PHF20, PHGDH, PICALM, PIGC, PIGH, PIGK, PIGN, PIGU, PIP4K2A, PIP4K2B, PITRM1, PITX1, PJA2, PLA2G15, PLA2G4C, PLAAT3, PLAT, PLAU, PLD1, PLD3, PLEK2, PLIN2, PLK2, PLOD2, PLP2,
PLPP1, PLS3, PLTP, PMAIP1, PMM1, PMP22, PNMA2, PNMA3, PNMA8A, PNPLA6, POC1B-GALNT4, POGLUT2, POLR3GL, PON2, PPARGC1A, PPIC, PPIE, PPIL3, PPM1M, PPOX, PPP1CB, PPP1R18, PPP2R2C, PPP3CB, PRCP,
PRDM8, PRDX1, PRKCA, PRKRA, PRMT2, PROCR, PROM1, PROS1, PRPH, PRR36, PRR5L, PRRC1, PRRX2, PRSS1, PRSS2, PRSS21, PRSS23, PRSS3, PRSS3P2, PRXL2B, PSAT1, PSMD12, PTGER4, PTGFRN, PTGR1,
PTGS2, PTOV1, PTPRE, PTPRF, PTPRK, PTPRM, PUDP, PUS3, PYGB, PYGL, PYHIN1, QPCT, QPRT, QSOX1, RAB11FIP5, RAB22A, RAB24, RAB31, RAB34, RAB38, RAB40A, RAB40AL, RAB40B, RAB8B, RAB9A,
RABEP1, RABGGTB, RAC2, RBM20, RBP1, RBPMS2, RCN3, REEP2, REEP5, RFTN1, RGL1, RGS17, RGS2, RHOB, RHOC, RHOU, RILPL1, RING1, RIPK2, RIT1, RNASET2, RNF130, RNF182, RO60, ROBO3,
RPL39L, RPRD1A, RPS4X, RPS6KA5, RRAD, RRAGA, RRAGD, RRAS, RRAS2, RTL8A, RTL8B, RTL8C, RTN3, RTN4, RTRAF, S100A16, S100A6, SAA4, SALL2, SAR1A, SAT1, SAT2, SCARB1, SCARB2, SCOC,
SCPEP1, SEC24D, SELENOF, SELENOS, SELL, SELP, SEMA3B, SEMA3C, SEMA4F, SERPINA3, SERPINA5, SERPINB5, SERPINE2, SESTD1, SFRP1, SFRP5, SGCB, SGCE, SGK1, SGPP2, SH3BGRL, SH3BP4, SH3GLB1, SH3RF2, SHC4,
SHISA2, SHISA5, SHROOM2, SHTN1, SIL1, SIRPA, SKP1, SLC16A4, SLC16A6, SLC20A1, SLC25A37, SLC25A51, SLC25A52, SLC26A6, SLC2A10, SLC2A14, SLC2A3, SLC30A3, SLC30A7, SLC35E2A, SLC35E2B, SLC4A4, SLC5A3, SLC66A3, SLC67A1,
SLFN11, SLFN13, SLPI, SMAD6, SMAP2, SMARCA1, SMARCA2, SMG8, SMIM14, SMPDL3A, SMS, SNAPC1, SNAPC2, SNCA, SNRPN, SNTA1, SNTB1, SNURF, SORD, SOWAHC, SOX4, SOX9, SP3, SPACA6, SPATC1L,
SPCS3, SPOCD1, SPOCK1, SPP1, SPRED1, SPTSSA, SQOR, SRC, SRGN, SRPX, SRSF4, SRXN1, ST3GAL1, ST3GAL2, ST3GAL5, STAM, STC1, STC2, STK25, STK36, STRA6, STT3A, STX2, SUCLG2, SUCNR1,
SULF2, SV2A, SYBU, SYDE1, SYNGR3, SYT11, SYT13, TACC1, TAF9B, TAGLN, TAGLN2, TALDO1, TANC2, TAP1, TBC1D19, TBC1D7, TBC1D9, TBL1X, TBL1Y, TBXAS1, TCEA3, TCEAL3, TCEAL5, TCEAL8, TCEAL9,
TECR, TERF2IP, TESC, TEX2, TFAP2C, TFPI, TFPI2, TGFB1I1, TGFBI, TGFBR2, THBD, THBS2, THNSL2, TIMP2, TIMP4, TLCD5, TM2D1, TM4SF4, TMED1, TMED9, TMEM101, TMEM120A, TMEM132A, TMEM145, TMEM154,
TMEM158, TMEM163, TMEM167B, TMEM169, TMEM198, TMEM263, TMEM50B, TMEM51, TMEM54, TMEM59L, TMEM71, TMEM8B, TMEM91, TMUB2, TNC, TNFAIP1, TNFAIP3, TNFRSF11B, TNFRSF14, TNFSF10, TNIP3, TNNT1, TPGS2, TPK1, TPM1,
TPM2, TPST1, TRIM31, TRIM37, TRIML2, TRPC1, TRPV2, TSC22D3, TSEN34, TSHZ3, TSPAN31, TSPAN33, TSPAN4, TSPAN8, TSPAN9, TTC23, TTC3, TTL, TTYH3, TUBB2A, TUBB2B, TUBB3, TUBB6, TUBG2, TUSC3,
TUT4, TXNDC12, TYMP, TYW2, UAP1, UBASH3B, UBE2Q2, UBLCP1, UBR4, UBTD1, UFSP2, UGDH, UGT2B10, UGT2B11, UGT2B15, UGT2B17, UGT2B28, UGT2B4, UGT2B7, UIMC1, ULBP1, ULBP2, ULBP3, ULK1, UNC5A,
UQCC1, UQCRC1, UROD, USB1, USP36, USP49, VASH1, VCAM1, VCAN, VEGFC, VEZF1, VGF, VIM, VKORC1, VMP1, VNN1, VPS26C, VPS37D, WDR27, WDR72, WFDC1, WHR1, WIPI1, WSB1, XTBD1,
XYLT2, YIF1A, YIPF1, YPEL2, YPEL5, ZC3H12A, ZCCHC24, ZDHHC7, ZFAND2B, ZFP36L1, ZKSCAN3, ZKSCAN4, ZNF217, ZNF22, ZNF25, ZNF277, ZNF319, ZNF358, ZNF426, ZNF462, ZNF880, ZSCAN18, ZSWIM6, ZYG11B
